# PPP1R15B

Organism: Homo sapiens
Source: Enrichr library BioPlex 2017
Set type: proteins that physically interact with the named protein or belong to its complex
Resource: http://bioplex.hms.harvard.edu/

Genes (14):
- ABCB5 (ATP binding cassette subfamily B member 5)
- CHRM4 (cholinergic receptor muscarinic 4)
- CHRNA9 (cholinergic receptor nicotinic alpha 9 subunit)
- FBXW11 (F-box and WD repeat domain containing 11)
- FGFRL1 (fibroblast growth factor receptor like 1)
- FSHR (follicle stimulating hormone receptor)
- PPP1CC (protein phosphatase 1 catalytic subunit gamma)
- PTGER3 (prostaglandin E receptor 3)
- SIGLECL1 (SIGLEC family like 1)
- SLC17A2 (solute carrier family 17 member 2)
- TMPRSS3 (transmembrane serine protease 3)
- TNFRSF10A (TNF receptor superfamily member 10a)
- VTI1B (vesicle transport through interaction with t-SNAREs 1B)
- ZNRF4 (zinc and ring finger 4)
